HuBMAP ASCT+B Annotations
Organism: Homo sapiens
Source: Harmonizome
Anatomical structure and cell type biomarker annotations from the HuBMAP ASCT+B tables

## Liver_CT1_hepatic progenitor cell
Genes: EPCAM, LGR5, OPHN1, PROM1

## Brain_CT2_Inh L2 VIP SLC6A16
Genes: KCNT2

## Brain_CT2_Thex 447
Genes: KCNH8, ST8SIA6, TGFBR2

## Brain_CT2_Midi 436
Genes: BMPR1B, HMCN1

## Large intestine_CT1_pericyte
Genes: PDGFRB, PECAM1

## Brain_CT2_ULIT 121
Genes: LAMP5, TTC6

## Brain_CT2_MSN 217
Genes: DCDC2C, PENK

## Brain_CT2_Inh L5-6 SST PAWR
Genes: EPB41L4A, NDST4, TRHDE

## Brain_CT2_LLC 272
Genes: FREM2, LAMP5, PDGFD, SFRP1

## Brain_CT2_DLCT6b 97
Genes: GUCA1C

## Spleen_CT2_Mantle Zone B Cell
Genes: CD27, KRT20, TNFRSF13B

## Placenta_CT1_placental stromal cell
Genes: CD44, ENG, NT5E, THY1

## Brain_CT2_Splat 338
Genes: FSHR, HOXD3

## Brain_CT2_DLCT6b 107
Genes: ITGA11, SYT6

## Prostate gland_CT2_basal cell of prostatic urethra
Genes: KRT15, KRT5, S100A2

## Placenta_CT1_vascular endothelial cell
Genes: MCAM, PECAM1, VWF

## Brain_CT2_EMSN 230
Genes: ADAMTS3, EYA2, HRH3, RXFP1

## Peripheral nervous system_CT4_nodose ganglion P2X3 neuron
Genes: P2RX3

## Brain_CT2_Splat 423
Genes: PROX1, SOX6, TSHZ2

## Brain_CT2_Thex 455
Genes: FSHR

## Pancreas_CT3_Pancreatic stellate cell
Genes: HOXC8, HOXC9

## Blood vasculature_CT1_fibroblast
Genes: AIFM2, DDR2

## Brain_CT2_MGE 253
Genes: SST, TRPC6, VCAN

## Peripheral nervous system_CT4_lumbar ganglion VIP neuron
Genes: VIP

## Brain_CT2_Amex 406
Genes: CARTPT, IRAG2, RXFP2

## Brain_CT2_Exc L5 THEMIS VILL
Genes: DACH1, TNC

## Brain_CT2_Exc L2-3 RORB CCDC68
Genes: COBLL1, COL5A2, PRSS12

## Large intestine_CT1_adipocyte
Genes: S100B

## Brain_CT2_Splat 403
Genes: FRMD7, PCBP3

## Brain_CT2_Splat 395
Genes: SLC6A3

